Regulon: WRKY42 binding targets
Species: Arabidopsis thaliana
Database: Plant Cistrome DAP-seq (O'Malley et al. 2016)
Family: WRKY
Product: WRKY family transcription factor
GEO sample: GSM1925714
Assay: DAP-seq on native, methylated leaf genomic DNA
Peaks: 335
Target rule: peak summit from 1,000 bp upstream to 200 bp downstream of the gene start

Genes with a peak near their start (125):
FDM1, ATSAC1B, AT1G51645, UGT84A1, FRU, ACLA-1, MPK2, AT4G20920, 2A6, AT4G00005, AT1G51370, AT5G63168, AT1G23510, AT2G34000, CK1, AT1G06720, AT3G48237, AT4G02250, CRK11, VSR6, AT5G67410, AT5G44090, AT3G48240, AT5G25450, EXO70C2,
AT5G11970, AT1G75163, AGP6, AT4G03965, AT5G01670, AT5G67010, CYP78A8, AT1G59570, PPI2, AT1G15540, VPS26A, AT1G14990, EMB3123, AT3G57700, UPS1, AT2G40010, AT1G51860, AT1G63080, AT5G67020, AT5G59990, ABCB17, PERK9, AT2G07687, AT2G34930, AT1G76780,
LSF1, AT1G06730, PR4, AT5G44920, OVA5, AT5G18210, AT2G37975, AT2G39980, AT1G19240, POLA2, AT2G29590, AT3G09030, AT2G16530, AT5G25440, LYK5, FKF1, AT5G38210, WAKL4, AT1G19380, AT1G15530, DABB1, AT5G38500, VSR5, LHT7, AT1G66780,
GSA1, AT5G48605, TT2, ML4, AGP11, AT5G67411, CARA, ATB' GAMMA, AT3G27150, LYM2, AT4G20770, FRS4, AT1G67635, AT2G01010, NAK, AT3G01513, AT1G17640, AT5G14210, AT1G77290, AT1G09410, AT3G49950, emb2746, AT2G40113, AT5G39770, AHP5,
AT5G55600, AT3G13500, LOL2, AT2G40020, AT1G51805, ELF5A-3, AT1G10180, AT1G51790, CYCB2;4, AT4G20100, AT5G36925, AUG1, AT1G76070, AT1G02360, AT2G01023, AT4G24290, AT4G03460, AT5G55610, PUB12, LOG5, AT2G08986, AT1G65486, AT1G59910, AT5G38270, AT3G04721
